negative regulation of cytokinesis
Aspergillus nidulans FGSC A4, Gene Ontology annotations

Any process that stops, prevents, or reduces the frequency, rate or extent of the division of the cytoplasm of a cell, and its separation into two daughter cells.

Identifier: GO:0032466
Synonyms: down regulation of cytokinesis; down-regulation of cytokinesis; downregulation of cytokinesis
Parent terms: is a negative regulation of cell cycle process; is a regulation of cytokinesis; is a negative regulation of cell division
Regulates: negatively regulates cytokinesis
Child terms with annotated genes: negative regulation of cell septum assembly (1); negative regulation of mitotic cytokinesis (2); negative regulation of cytokinesis, actomyosin contractile ring assembly (1)
Aspect: biological process
Evidence codes: IEA electronic annotation

Genes annotated directly (1):
- ANIA_10942 (WD40 repeat domain-containing protein): involved in, IEA

Further genes annotated to more specific terms (3):
ANIA_05822 kin1 ANIA_09413
